RN7SL3 (Homo sapiens): relations recorded in curated interaction databases

RN7SL3 interacts with TRIM25 (BioGRID) [PMID 29117863]; VIRMA (BioGRID) [PMID 29507755].